endoplasmic reticulum-plasma membrane contact site
Caenorhabditis elegans, Gene Ontology annotations

A contact site between the endoplasmic reticulum membrane and the plasma membrane, structured by bridging complexes.

Identifier: GO:0140268
Synonyms: endoplasmic reticulum-plasma membrane contact junction; EPCS; ER-plasma membrane contact site; ER-PM contact site
Parent terms: is a organelle membrane contact site
Aspect: cellular component
Evidence codes: IBA biological aspect of ancestor

Genes annotated directly (1):
- ZC328.3 (VASt domain-containing protein): is active in, IBA
